Organism: Homo sapiens
Source: ChEA3 tissue library, innate immunity
Content: genes co-expressed with the factor in samples of this tissue

Co-expressed genes (300):
GABPB2, CCNB3P1, PKD1L2, TRIM73, CRX, PLPP2, NANOG, RSPH10B, ADGRD2, LRRC2, EFCAB5, FAM221A, ZNF383, TSPAN10, ASB18, CYP1A2, MLANA, ZNF891, GPLD1, RP11-307A17.2, RSPH10B2, TMPRSS4, ZNF585B, C8orf34, SPATA6L,
RP5-1000K24.2, ZNF773, RP11-515E23.1, C10orf67, C6orf132, TCF23, EMCN, SPINK9, MANSC1, GCNT3, MINAR2, KLRD1, ZNF850, KIR3DX1, CA5A, ACSL6, GTF2IRD2, ZNF665, NOS1, POU5F1B, ZNF829, HSD17B2, ONECUT3, MOG, DRC8,
PDE4C, PRSS27, FOLH1, RP11-111M22.2, USHBP1, RP11-583F2.1, ZNF556, SPIRE2, RP11-153I24.5, PCDHGA8, FUT2, CYP3A5, RPS6KA5, EFCAB12, SLC26A8, YWHAQP5, KIF6, RAD54L2, MCF2L2, TRIM72, METTL8, LYPD5, SLC27A5, SACK1F, WDR31,
ABHD1, C4orf36, ADRA1A, CFAP221, CYP4F8, TYRO3, ZBTB8B, RASEF, C2orf81, CFAP92, NPFFR1, WFDC1, PCDHB1, ZNF442, ELAPOR1, SLC35E3, C2CD3, SCRG1, BTNL9, SAG, SCLY, AC008914.1, MOGAT3, RP11-1348G14.1, PGM5P2,
MPLKIP, ALG14, CYP27C1, NUGGC, NEK5, PROM2, ZNF396, RP11-15G8.1, DAND5, EML6, ATP1A4, PGBD4, EFCAB11, ZNF793, ZNF26, ZNF557, LMOD3, PTCHD1, ZBTB8A, ZNF506, SCNN1A, RHD, OPRD1, CYB5R5, RP11-483G21.3,
FAM228B, MYO15A, HERC2P8, CA5B, CHST6, RP11-382D8.5, ZNF716, MYLK3, FBXL18, CATSPERG, LRRC74B, TMEM116, IRAK1BP1, ACSBG1, MMS22L, AP006285.1, AP006285.2, HYKK, GSTO2, SYT12, PLA2R1, XRCC2, ZNF426, PXMP4, MTO1,
PPP1R13L, KCNJ6, HERC2P5, HTN1, YAF2, CTD-2521M24.4, PDE11A, AARD, ZNF99, EFCAB3, GYG2P1, C15orf40, MS4A2, PPIAL4G, RP11-586D19.1, MYCBPAP, OLAH, AL023875.1, ZNF70, LGI1, SLC28A2, RBM22P2, TSSC2, HSPA8P14, MGAT4C,
FBXO40, ZNF321P, ZC3H8, ADAMTSL3, FOXL2NB, CFAP97D1, CCN5, PDZD7, CTC-543D15.1, FBXO48, FAM178B, POLN, GGT6, DEPDC4, DENND2C, TRAPPC2, SPP2, IZUMO2, RP5-994D16.11, DMAC2L, ZNF662, SLC3A1, HNRNPA1P54, HINFP, SLC52A1,
KLC3, TMEM78, TOGARAM2, C12orf60, SIM2, CCDC169, CCT6B, TAF8, DNAH9, ZNF490, LDB3, PDE6A, GDPGP1, TMEM213, ZNF527, AC073065.3, CCDC122, RASSF6, TFAP4, AKR1B15, RP11-231P20.2, CHST12, ANKS4B, STAP2, RP11-44D5.1,
ZNF765, ZNF483, WTIP, CDKL5, AC111200.2, ZNF90P1, POTEC, TMEM40, CEACAM22P, ZNF19, KLB, AC005281.1, STMND1, CNKSR3, RP5-1198O20.5, KCNA7, SLC25A16, ASB3, GNRHR2, TRPV3, KCNV1, PTPN3, ZNF567, SPMIP5, PIPSL,
RP4-675G8.3, MRPS17P1, FAM227A, INGX, ZNF835, KCNE4, INMT, ABRAXAS1, SLFN12L, RAD51D, RP11-730A19.5, SLC9A4, AP002962.1, C6orf141, SLC16A4, IGSF9, PLXDC1, GEMIN6, POU2AF1, EXD1, CFAP74, RP11-749H20.3, ZNF440, ZKSCAN3, GDA,
MYH7B, GLIPR1L2, NOS3, OR4A14P, AFG2A, AC073333.1, MAP3K15, GRM6, SEPTIN14, LRCH3, OR7D2, TMEM212, ETFBKMT, RP1L1, ZNF493, LRRC57, MORN3, ANKRD62, AC008686.1, CTCFL, RIMS2, CFAP69, SLC1A6, AC008565.1, SCAND2P

Transcription factor: ZNF674 (zinc finger protein 674)
